# intracellular manganese ion homeostasis

Organism: Sus scrofa
Source: Gene Ontology annotations
Aspect: biological process
Evidence codes: IBA biological aspect of ancestor; IEA electronic annotation

A homeostatic process involved in the maintenance of a steady state level of manganese ions within a cell.

Genes annotated directly (2):
- SLC39A8 (solute carrier family 39 member 8): involved in, IEA
- SLC11A1 (solute carrier family 11 member 1): involved in, IBA

Identifier: GO:0030026
Synonyms: cellular manganese ion homeostasis
Parent terms: is a intracellular monoatomic cation homeostasis; is a manganese ion homeostasis
